# mitogen-activated protein kinase kinase binding

Organism: Sus scrofa
Source: Gene Ontology annotations
Aspect: molecular function
Evidence codes: IBA biological aspect of ancestor; IEA electronic annotation

Binding to a mitogen-activated protein kinase kinase, a protein that can phosphorylate a MAP kinase.

Genes annotated directly (2):
- TRIB1 (tribbles pseudokinase 1): enables, IBA; IEA
- TRIB2 (tribbles pseudokinase 2): enables, IBA

Genes annotated directly: enables, IEA (7):
ACE ARRB1 DAB2IP IGBP1 KSR1 KSR2 TAOK2

Identifier: GO:0031434
Synonyms: MAPKK binding
Parent terms: is a protein kinase binding
